protein phosphatase inhibitor activity
Saccharomyces cerevisiae S288C, Gene Ontology annotations

Binds to and stops, prevents or reduces the activity of a protein phosphatase.

Identifier: GO:0004864
Synonyms: phosphoprotein phosphatase inhibitor activity
Parent terms: is a phosphatase inhibitor activity; is a protein phosphatase regulator activity
Child terms with annotated genes: protein serine/threonine phosphatase inhibitor activity (8)
Aspect: molecular function
Evidence codes: IBA biological aspect of ancestor; IDA direct assay; IEA electronic annotation; IGI genetic interaction; IMP mutant phenotype

Genes annotated directly (7):
- GLC8 (PP1-complex regulatory subunit GLC8): enables, IEA; IBA
- IGO1 (phosphatase regulator): enables, IBA
- IGO2 (phosphatase regulator): enables, IBA
- NET1 (Net1p): enables, IDA (has input CDC14) PMID:10219244
- VHS3 (phosphopantothenoylcysteine decarboxylase complex subunit VHS3): enables, IDA PMID:15192104
- ZDS1 (Zds1p): enables, IGI with CDC55 PMID:18762578; IMP (has input CDC55) PMID:18762578; IBA
- ZDS2 (Zds2p): enables, IBA

Further genes annotated to more specific terms (7):
- RTS3 (Rts3p)
- SIS2 (phosphopantothenoylcysteine decarboxylase complex subunit SIS2)
- SDS22 (type 1 protein phosphatase-activating protein SDS22)
- SDS24 (Sds24p)
- YPI1 (type 1 protein phosphatase-activating protein YPI1)
- SDS23 (Sds23p)
- ICE2 (Ice2p)
